# cellular response to serotonin

Organism: Rattus norvegicus
Source: Gene Ontology annotations
Aspect: biological process
Evidence codes: IDA direct assay; IEP expression pattern; ISO sequence orthology; ISS sequence or structural similarity

Any process that results in a change in state or activity of a cell (in terms of movement, secretion, enzyme production, gene expression, etc.) as a result of a serotonin stimulus.

Genes annotated directly (6):
- Gad1 (glutamate decarboxylase 1): involved in, IEP PMID:20881131
- Htr2b (5-hydroxytryptamine receptor 2B): involved in, IDA PMID:1505525
- Mbd2 (methyl-CpG binding domain protein 2): involved in, IEP PMID:25135974
- Nrg1 (neuregulin 1): involved in, IEP PMID:28350885
- Srd5a1 (steroid 5 alpha-reductase 1): involved in, IEP PMID:15936112
- Tgm2 (transglutaminase 2): involved in, ISS; ISO

Identifier: GO:1904015
Parent terms: is a cellular response to monoamine stimulus; is a cellular response to oxygen-containing compound; is a response to serotonin
